Circ 0025033
Homo sapiens, miEAA, NPInter mature

microRNAs (2):
- hsa-miR-1231
- hsa-miR-1304-3p
